Term: ICD10:Q8
Species: Homo sapiens
Database: DISEASES (Jensen lab), knowledge channel; confidence from 1 to 5

Genes annotated directly: confidence 5, MedlinePlus (72):
- PEX16 (peroxisomal biogenesis factor 16)
- ASXL1 (ASXL transcriptional regulator 1)
- PEX11B (peroxisomal biogenesis factor 11 beta)
- PEX13 (peroxisomal biogenesis factor 13)
- STK11 (serine/threonine kinase 11)
- PEX14 (peroxisomal biogenesis factor 14)
- NRAS (NRAS proto-oncogene, GTPase)
- HDAC8 (histone deacetylase 8)
- EDAR (ectodysplasin A receptor)
- DNMT3A (DNA methyltransferase 3 alpha)
- MEGF8 (multiple EGF like domains 8)
- ANKRD11 (ankyrin repeat domain 11)
- VHL (von Hippel-Lindau tumor suppressor)
- FGFR1 (fibroblast growth factor receptor 1)
- CREBBP (CREB binding lysine acetyltransferase)
- BRAF (B-Raf proto-oncogene, serine/threonine kinase)
- NF1 (neurofibromin 1)
- WNT10A (Wnt family member 10A)
- RAF1 (Raf-1 proto-oncogene, serine/threonine kinase)
- FLT4 (fms related receptor tyrosine kinase 4)
- XPC (XPC complex subunit, DNA damage recognition and repair factor)
- PEX1 (peroxisomal biogenesis factor 1)
- EDARADD (EDAR associated via death domain)
- EP300 (EP300 lysine acetyltransferase)
- DHCR7 (7-dehydrocholesterol reductase)
- SOS1 (SOS Ras/Rac guanine nucleotide exchange factor 1)
- PIK3CA (phosphatidylinositol-4,5-bisphosphate 3-kinase catalytic subunit alpha)
- RIT1 (Ras like without CAAX 1)
- LMX1B (LIM homeobox transcription factor 1 beta)
- A2ML1 (alpha-2-macroglobulin like 1)
- PEX26 (peroxisomal biogenesis factor 26)
- SMC1A (structural maintenance of chromosomes 1A)
- FBN1 (fibrillin 1)
- PEX5 (peroxisomal biogenesis factor 5)
- SOS2 (SOS Ras/Rho guanine nucleotide exchange factor 2)
- FGFR2 (fibroblast growth factor receptor 2)
- SMC3 (structural maintenance of chromosomes 3)
- ATP2C1 (ATPase secretory pathway Ca2+ transporting 1)
- NSD1 (nuclear receptor binding SET domain protein 1)
- PTPN11 (protein tyrosine phosphatase non-receptor type 11)
- LZTR1 (leucine zipper like post translational regulator 1)
- RAB23 (RAB23, member RAS oncogene family)
- KCNQ1OT1 (KCNQ1 opposite strand/antisense transcript 1)
- EZH2 (enhancer of zeste 2 polycomb repressive complex 2 subunit)
- OCA2 (OCA2 melanosomal transmembrane protein)
- PEX19 (peroxisomal biogenesis factor 19)
- TSC2 (TSC complex subunit 2)
- MAP2K1 (mitogen-activated protein kinase kinase 1)
- AANAT (aralkylamine N-acetyltransferase)
- TET2 (tet methylcytosine dioxygenase 2)
- KRAS (KRas proto-oncogene, GTPase)
- KIT (KIT proto-oncogene, receptor tyrosine kinase)
- RAD21 (RAD21 cohesin complex component)
- NIPBL (NIPBL cohesin loading factor)
- TWIST1 (twist family bHLH transcription factor 1)
- FGD1 (FYVE, RhoGEF and PH domain containing 1)
- ERCC1 (ERCC excision repair 1, endonuclease non-catalytic subunit)
- PEX6 (peroxisomal biogenesis factor 6)
- TSC1 (TSC complex subunit 1)
- BRD4 (bromodomain containing 4)
- PEX3 (peroxisomal biogenesis factor 3)
- RUNX1 (RUNX family transcription factor 1)
- RASA2 (RAS p21 protein activator 2)
- EDA (ectodysplasin A)
- RRAS (RAS related)
- H19 (H19 imprinted maternally expressed transcript)
- AARS1 (alanyl-tRNA synthetase 1)
- DDB2 (damage specific DNA binding protein 2)
- SRSF2 (serine and arginine rich splicing factor 2)
- IGF2 (insulin like growth factor 2)
- CDKN1C (cyclin dependent kinase inhibitor 1C)
- GLI3 (GLI family zinc finger 3)

Genes annotated directly: confidence 5, MedlinePlus | confidence 4, UniProtKB-KW (24):
- COL4A3 (collagen type IV alpha 3 chain)
- COL17A1 (collagen type XVII alpha 1 chain)
- KRT14 (keratin 14)
- ITGB4 (integrin subunit beta 4)
- PEX2 (peroxisomal biogenesis factor 2)
- ERCC4 (ERCC excision repair 4, endonuclease catalytic subunit)
- KRT5 (keratin 5)
- ERCC5 (ERCC excision repair 5, endonuclease)
- LAMA3 (laminin subunit alpha 3)
- COL4A4 (collagen type IV alpha 4 chain)
- PEX10 (peroxisomal biogenesis factor 10)
- LAMB3 (laminin subunit beta 3)
- LAMC2 (laminin subunit gamma 2)
- ERCC6 (ERCC excision repair 6, chromatin remodeling factor)
- COL7A1 (collagen type VII alpha 1 chain)
- XPA (XPA, DNA damage recognition and repair factor)
- ERCC2 (ERCC excision repair 2, TFIIH core complex helicase subunit)
- COL4A5 (collagen type IV alpha 5 chain)
- PEX12 (peroxisomal biogenesis factor 12)
- ITGA6 (integrin subunit alpha 6)
- PLEC (plectin)
- ERCC3 (ERCC excision repair 3, TFIIH core complex helicase subunit)
- ERCC8 (ERCC excision repair 8, CSA ubiquitin ligase complex subunit)
- POLH (DNA polymerase eta)

Genes annotated directly: confidence 4, UniProtKB-KW (10):
ACSL4, AMMECR1, CD151, DSP, DST, EXPH5, ITGA3, KCNE5, KLHL24, MYH9
